# Trisomy 12 mosaicism

Organism: Homo sapiens
Source: Enrichr library Rare Diseases AutoRIF ARCHS4 Predictions
Set type: genes associated with a disease
Resource: https://amp.pharm.mssm.edu/geneshot/

Genes (200):
ANGPTL3, HSD17B4, UGT1A9, CYP2C9, ORM1, APOA5, PLGLB2, ARHGAP35, UGT1A4, TMT1A, ABCA2, BAAT, ADH6, F13B, C8B, GJB1, HSD17B6, ABCB4, HAO1, SPTBN2, PTPN11, TPPP, RP5-1187M17.10, CFHR4, CFHR5,
C4BPA, ADH4, FGB, DIRAS1, ABAT, FAIM2, PPP3R1, FAM168A, HPX, SCD5, PAH, KNG1, CLSTN3, NDRG4, GNMT, CFHR2, ARG1, SYT7, SLC22A7, DLG4, TAT, C9, SLC28A1, APCS, COBL,
GPRC5B, TEF, YWHAG, GYS2, GLYATL1, MAOB, TDO2, RP5-966M1.6, ALDH4A1, ABCB11, AGXT2, HAO2, KCNJ9, ADAM22, GLYAT, MTND4P20, ITIH4, ACSM5, EHHADH, AHCYL1, ALDH1L1, SLC25A18, CPLX2, ORM2, FTCD,
DYNLL2, SREBF2, CYP4A11, SERPINC1, NRXN2, VTN, NDRG2, RIMS3, CLIP2, SPTBN1, KIF5A, FGA, GBP7, SERPINA4, KIF1B, UGT2B4, PON1, KCNJ10, MAT1A, LPA, HP, DPYS, TMPRSS6, PDZD4, ATP1A3,
PLEKHB1, OTC, CFHR1, CPB2, SLC1A2, OGDHL, AADAC, UGT1A3, APOC3, SHMT1, SNAP25, ADH1B, RGN, CYP2E1, UGT2B7, HGD, APOC4-APOC2, HPR, KLKB1, CYP2A6, RAPGEF5, RBP5, SORT1, AGXT, MBL2,
PC, F11, ITIH1, SLC25A47, UGT2B15, APOC1, CYP2C18, SERPINA10, AFM, GLUD1, MTSS2, KCNA2, SLCO1B1, ALB, GNAO1, CYP8B1, RP4-608O15.3, HPN, F9, SLC6A1, ABCG8, UROC1, CYP2D6, MAPK8IP1, SLC22A1,
C3P1, ATP1B2, C4A, FCN2, SPTBN4, B3GAT1, HABP2, INHBC, ACSM2B, AOX1, HRG, PLG, ADH1A, ATP1A2, PREPL, AP2B1, CDC42BPB, THRA, ATRN, DNAJC6, EPHX1, CFHR3, ALDH6A1, CPN2, UNC13A,
SAA4, GATM, PIPOX, ASPNAT, SPTAN1, DAO, SLC10A1, HPD, ETNPPL, GABBR1, CADM3, CYP4A22, ACSM2A, HIPK2, SLC38A3, AKR1C4, C8A, LYNX1, SLC2A2, CYP2C8, KIF1A, MTURN, FMO3, RAP1GAP, ACOT12
